# Charcot-Marie-Tooth disease type 1C

Organism: Danio rerio
Source: Alliance of Genome Resources disease annotations
Evidence codes: IEA electronic annotation

A Charcot-Marie-Tooth disease type 1 that has material basis in heterozygous mutation in the LITAF gene on chromosome 16p13.

Associated genes (1):
- litaf (lipopolysaccharide induced TNF factor): implicated via orthology, IEA based on LITAF (Hsa), Litaf (Mmu)

Identifier: DOID:0110151
Synonyms: Charcot-Marie-Tooth disease, demyelinating, type 1C; CHARCOT-MARIE-TOOTH DISEASE, TYPE IC; Charcot-Marie-Tooth neuropathy, type 1C; CMT1C; CMT, slow nerve conduction type C; hereditary motor and sensory neuropathy type 1C
Parent terms: is a Charcot-Marie-Tooth disease type 1; is a autosomal dominant disease
